Organism: Arabidopsis thaliana
Source: Plant Cistrome DAP-seq (O'Malley et al. 2016)
Assay: DAP-seq on PCR-amplified, unmethylated leaf genomic DNA
Peaks: 1528
Target rule: peak summit from 1,000 bp upstream to 200 bp downstream of the gene start

Genes with a peak near their start (334):
ABCC13, ABCG3, AFH1, AGP31, AHBP-1B, AKR4C10, APD1, APG1, APS2, AT1G01250, AT1G01730, AT1G03670, AT1G04720, AT1G06900, AT1G07820, AT1G09390, AT1G11470, AT1G12020, AT1G13930, AT1G15120, AT1G15125, AT1G15320, AT1G19930, AT1G21090, AT1G23000,
AT1G23830, AT1G26100, AT1G26640, AT1G26730, AT1G27570, AT1G27921, AT1G28140, AT1G32190, AT1G33760, AT1G36060, AT1G49900, AT1G55830, AT1G56310, AT1G60095, AT1G60160, AT1G63100, AT1G64450, AT1G65500, AT1G68360, AT1G69350, AT1G70340, AT1G71070, AT1G71850, AT1G72690, AT1G76840,
AT1G79075, AT2G01010, AT2G01020, AT2G01021, AT2G01023, AT2G04800, AT2G04810, AT2G07687, AT2G08986, AT2G15185, AT2G21200, AT2G22270, AT2G22795, AT2G22905, AT2G24300, AT2G27260, AT2G29920, AT2G30540, AT2G31670, AT2G35310, AT2G35738, AT2G36261, AT2G36810, AT2G36815, AT2G37190,
AT2G37780, AT2G37900, AT2G38970, AT2G39440, AT2G40240, AT2G40480, AT2G42170, AT2G45135, AT2G47200, AT2G47210, AT3G03826, AT3G05080, AT3G05230, AT3G05900, AT3G07185, AT3G07580, AT3G07640, AT3G09750, AT3G10860, AT3G13190, AT3G14170, AT3G15670, AT3G17060, AT3G17640, AT3G20270,
AT3G23930, AT3G25190, AT3G26630, AT3G26770, AT3G26960, AT3G27825, AT3G29185, AT3G30705, AT3G44630, AT3G44785, AT3G44790, AT3G45760, AT3G46340, AT3G46540, AT3G46990, AT3G53190, AT3G53980, AT3G54390, AT3G54400, AT3G56670, AT3G56880, AT3G57060, AT3G58420, AT3G58690, AT3G58700,
AT3G58940, AT3G59190, AT3G59310, AT3G63040, AT3G63450, AT4G01280, AT4G02010, AT4G05270, AT4G09965, AT4G10420, AT4G11550, AT4G13600, AT4G14342, AT4G14730, AT4G15940, AT4G16550, AT4G16850, AT4G18670, AT4G20930, AT4G21820, AT4G25730, AT4G27900, AT4G28706, AT4G29360, AT4G30020,
AT4G31240, AT4G31248, AT4G31260, AT4G33625, AT4G33770, AT4G33865, AT4G34400, AT4G35150, AT4G36270, AT4G36660, AT4G37483, AT4G39590, AT4G39795, AT5G01881, AT5G02435, AT5G02440, AT5G03350, AT5G03360, AT5G03700, AT5G05050, AT5G05480, AT5G06940, AT5G07670, AT5G08340, AT5G08720,
AT5G09570, AT5G10340, AT5G11550, AT5G12970, AT5G14230, AT5G15520, AT5G17280, AT5G19890, AT5G23490, AT5G23970, AT5G24200, AT5G35050, AT5G36925, AT5G37380, AT5G38050, AT5G42570, AT5G43310, AT5G43640, AT5G45720, AT5G48990, AT5G49280, AT5G49760, AT5G49945, AT5G52070, AT5G52930,
AT5G53770, AT5G54460, AT5G59105, AT5G60240, AT5G60400, AT5G60805, AT5G62210, AT5G63080, AT5G63085, AT5G63340, AT5G64170, AT5G66490, AT5G66780, AT5G67150, ATDUF1, ATHSRP54A, ATMAK3, ATP3, BAM2, BCCP2, BGLU18, BRIZ1, CAM6, CHR23, CIPK26,
CLE45, CLE7, CMT2, COBL6, COL1, CPC, CRF5, CRF7, CRH1, CRN, CRR41, CSLB02, CUTA, CYP59, CYP705A6, CYP707A2, CYP71A18, CYP724A1, CYP78A5, DBE1, DCP5-L, ddf2, DER2.1, DOT1, DRL1,
EMB3135, ETT, EX1, EXPB3, FEZ, FLA1, FLA8, GATL3, GDU3, GHR1, GONST3, GPDHC1, HMGB1, HRD, HTA12, IAA34, IDH-VI, ISA1, KCS19, KNAT2, LACS2, LCB1, LEW1, LHCB5, LOJ,
LpxB, LTP12, MEE39, MEE47, MENG, MES4, MIPS3, MIR391, MIR395d, MIR840, MYB12, MYB30, MYC2, NAKR3, NEF1, NF-YA4, NHD1, PAP17, PAP29, PAR1, PCR1, PDF1.4, PDLP3, PHOT1, PHS1,
PIN7, PMP, POLD4, PSRP2, PWD, QWRF9, RAB1C, RABA1i, RAS1, RECQI1, RLK902, RLP47, RR12, SAUR29, SEC5A, SEN1, SFGH, SHH1, SNC4, SOFL1, SPL4, SSL2, STT3B, TET14, TET2,
TIC40, TMKL1, TPS10, UCH3, WAG2, WAK1, XTH9, YDA, ZFP4

Regulon: ZF1 binding targets
Family: C2H2
Product: zinc-finger protein 1
GEO sample: GSM1925228
